Organism: Rattus norvegicus
Source: PTMsigDB
Category: kinase substrate sites curated by PhosphoSitePlus

Substrates and sites (4):
- Dgkg (diacylglycerol kinase, gamma): S779; S776
- Gria4 (glutamate ionotropic receptor AMPA type subunit 4): S862
- Grin1 (glutamate ionotropic receptor NMDA type subunit 1): S890
- Kcnc1 (potassium voltage-gated channel subfamily C member 1): S503

Kinase: PKCG/Prkcg
